Organism: Saccharomyces cerevisiae
Source: YeastEnrichr library KEGG 2019
Set type: genes taking part in a curated pathway

Genes (17):
MET1 HEM13 HEM3 GUS1 HEM15 COX15 HEM12 COX10 YFH1 CYC3 MSE1 HEM1 HEM2 CYT2 MET8 HEM4 HEM14

Gene set: Porphyrin and chlorophyll metabolism
